# MP_ABNORMAL_KIDNEY_INNER_MEDULLA_MORPHOLOGY

Organism: Mus musculus
Source: MSigDB 2026.2.Mm, Mammalian Phenotype Ontology

any structural anomaly of the inner medullary region of the adult kidney containing collecting ducts and the long loops of Henle

Members (8):
Agt, Akr1b1, Arsk, Cdkn1c, Fgf10, Fgf7, Id2, Sdc4

Exact source: MP:0011333
